TEAD-YAP complex
Mus musculus, Gene Ontology annotations

A transcription factor complex that is composed of the one DNA binding protein of the TEAD family and the transcriptional coactivator YAP.

Identifier: GO:0140552
Parent terms: is a RNA polymerase II transcription regulator complex
Aspect: cellular component
Evidence codes: IEA electronic annotation; IPI physical interaction; ISO sequence orthology

Genes annotated directly (3):
- Tead1 (TEA domain family member 1): part of, IPI PMID:11358867; ISO
- Tead2 (TEA domain family member 2): part of, IEA; ISO
- Yap1 (yes-associated protein 1): part of, IPI PMID:11358867; IEA; ISO
